Gene list: ahrr
Species: Homo sapiens
Database: Harmonizome dataset GeneRIF Biological Term Annotations
Description: aryl-hydrocarbon receptor repressor. The protein encoded by this gene participates in the aryl hydrocarbon receptor (AhR) signaling cascade, which mediates dioxin toxicity, and is involved in regulation of cell growth and differentiation. It functions as a feedback modulator by repressing AhR-dependent gene expression. Alternatively spliced transcript variants encoding different isoforms have been described for this gene. [provided by RefSeq, Jun 2011] (NCBI Entrez Gene Database, 57491)
Set type: biological term
Association: gene-biological term associations from literature-supported statements describing functions of genes
Measurement: association by literature curation

Genes (14):
AHR, AHRR, AR, ARNT, CDKN2A, CLDN3, CLOCK, CYP1A1, GSTM1, GSTT1, MT1G, SUMO1, TIPARP, ZFP36
